# multiple congenital anomalies-hypotonia-seizures syndrome 4

Organism: Drosophila melanogaster
Source: Alliance of Genome Resources disease annotations
Evidence codes: IEA electronic annotation

A multiple congenital anomalies-hypotonia-seizures syndrome characterized by onset in the first months of life of refractory seizures and severe global developmental delay that has material basis in homozygous or compound heterozygous mutation in the PIGQ gene on chromosome 16p13.3.

Associated genes (1):
- PIG-Q (Phosphatidylinositol glycan anchor biosynthesis class Q): implicated via orthology, IEA based on PIGQ (Hsa)

Identifier: DOID:0112213
Synonyms: DEE77; developmental and epileptic encephalopathy 77; early infantile epileptic encephalopathy 77; EIEE77; glycosylphosphatidylinositol biosynthesis defect 19; GPIBD19
Parent terms: is a early infantile epileptic encephalopathy; is a autosomal recessive disease; is a multiple congenital anomalies-hypotonia-seizures syndrome; is a developmental and epileptic encephalopathy; is a Glycosylphosphatidylinositol Deficiency
